Salmonella phage epsilon15: curated Gene Ontology annotations
Source: UniProt-GOA
Evidence codes: IDA direct assay

hydrolase activity, hydrolyzing O-glycosyl compounds (molecular function, GO:0004553)
- Q858F5 (Tail spike protein): enables, IDA PMID:4633001

symbiont entry into host (biological process, GO:0044409)
- Q858F5: involved in, IDA PMID:4215212

virion attachment to host cell (biological process, GO:0019062)
- Q858F5: involved in, IDA PMID:4633001; involved in, IDA PMID:4215212

viral capsid (cellular component, GO:0019028)
- Q858G8 (Major capsid protein): located in, IDA PMID:23840063

viral capsid, decoration (cellular component, GO:0098021)
- Q858G5 (Major coat protein): located in, IDA PMID:23840063

virus tail, fiber (cellular component, GO:0098024)
- Q858F5: located in, IDA PMID:16452981
